Organism: Homo sapiens
Source: Gene Ontology annotations
Aspect: biological process
Evidence codes: IEA electronic annotation

Genes annotated directly (2):
- MR1 (major histocompatibility complex, class I-related): involved in, IEA
- HFE (homeostatic iron regulator): involved in, IEA

Further genes annotated to more specific terms (99):
- CD7 (CD7 molecule)
- PRKCZ (protein kinase C zeta)
- HLA-DRA (major histocompatibility complex, class II, DR alpha)
- SLAMF1 (signaling lymphocytic activation molecule family member 1)
- LAG3 (lymphocyte activating 3)
- ULBP2 (UL16 binding protein 2)
- KLRD1 (killer cell lectin like receptor D1)
- PTPRC (protein tyrosine phosphatase receptor type C)
- LILRB4 (leukocyte immunoglobulin like receptor B4)
- HLA-C (major histocompatibility complex, class I, C)
- CEACAM1 (CEA cell adhesion molecule 1)
- NCKAP1L (NCK associated protein 1 like)
- TRAF2 (TNF receptor associated factor 2)
- RAET1G (retinoic acid early transcript 1G)
- TNFSF4 (TNF superfamily member 4)
- SMAD7 (SMAD family member 7)
- CD1A (CD1a molecule)
- FADD (Fas associated via death domain)
- AHR (aryl hydrocarbon receptor)
- TRPM4 (transient receptor potential cation channel subfamily M member 4)
- IL18 (interleukin 18)
- USP5 (ubiquitin specific peptidase 5)
- MALT1 (MALT1 paracaspase)
- HLA-E (major histocompatibility complex, class I, E)
- TNFRSF14 (TNF receptor superfamily member 14)
- IL18R1 (interleukin 18 receptor 1)
- XCL1 (X-C motif chemokine ligand 1)
- MAP3K7 (mitogen-activated protein kinase kinase kinase 7)
- ULBP3 (UL16 binding protein 3)
- IL12RB1 (interleukin 12 receptor subunit beta 1)
- PDCD1 (programmed cell death 1)
- IL6 (interleukin 6)
- HLA-DRB3 (major histocompatibility complex, class II, DR beta 3)
- CYRIB (CYFIP related Rac1 interactor B)
- AGER (advanced glycosylation end-product specific receptor)
- FUT7 (fucosyltransferase 7)
- FCGR2B (Fc gamma receptor IIb)
- PVR (PVR cell adhesion molecule)
- HLA-B (major histocompatibility complex, class I, B)
- NLRP3 (NLR family pyrin domain containing 3)
- KLHL22 (kelch like family member 22)
- FBXO38 (F-box protein 38)
- TNFRSF1B (TNF receptor superfamily member 1B)
- IL23R (interleukin 23 receptor)
- WAS (WASP actin nucleation promoting factor)
- HLA-F (major histocompatibility complex, class I, F)
- RAET1L (retinoic acid early transcript 1L)
- ULBP1 (UL16 binding protein 1)
- CLC (Charcot-Leyden crystal galectin)
- IL12A (interleukin 12A)
- CCR2 (C-C motif chemokine receptor 2)
- HSPD1 (heat shock protein family D (Hsp60) member 1)
- CD1E (CD1e molecule)
- CD80 (CD80 molecule)
- CD274 (CD274 molecule)
- B2M (beta-2-microglobulin)
- FOXP3 (forkhead box P3)
- CD1D (CD1d molecule)
- CD1C (CD1c molecule)
- IL23A (interleukin 23 subunit alpha)
- CD1B (CD1b molecule)
- HLA-G (major histocompatibility complex, class I, G)
- HLA-H (major histocompatibility complex, class I, H (pseudogene))
- CD55 (CD55 molecule (Cromer blood group))
- LILRB1 (leukocyte immunoglobulin like receptor B1)
- BTLA (B and T lymphocyte associated)
- IL4I1 (interleukin 4 induced 1)
- ARID5A (AT-rich interaction domain 5A)
- RIPK3 (receptor interacting serine/threonine kinase 3)
- FZD5 (frizzled class receptor 5)
- MAPK3 (mitogen-activated protein kinase 3)
- NMU (neuromedin U)
- SLC22A13 (solute carrier family 22 member 13)
- IL12B (interleukin 12B)
- SECTM1 (secreted and transmembrane 1)
- TBX21 (T-box transcription factor 21)
- IL1B (interleukin 1 beta)
- NECTIN2 (nectin cell adhesion molecule 2)
- KLRC1 (killer cell lectin like receptor C1)
- YWHAG (tyrosine 3-monooxygenase/tryptophan 5-monooxygenase activation protein gamma)
- IFNB1 (interferon beta 1)
- UFL1 (UFM1 specific ligase 1)
- ARG1 (arginase 1)
- IL4 (interleukin 4)
- HLA-DRB1 (major histocompatibility complex, class II, DR beta 1)
- AZGP1 (alpha-2-glycoprotein 1, zinc-binding)
- HLA-A (major histocompatibility complex, class I, A)
- PRKAA1 (protein kinase AMP-activated catalytic subunit alpha 1)
- ZBTB1 (zinc finger and BTB domain containing 1)
- TRAF6 (TNF receptor associated factor 6)
- IFNA2 (interferon alpha 2)
- RAET1E (retinoic acid early transcript 1E)
- ZP3 (zona pellucida glycoprotein 3)
- RSAD2 (radical S-adenosyl methionine domain containing 2)
- CD81 (CD81 molecule)
- HMGB1 (high mobility group box 1)
- IL1R1 (interleukin 1 receptor type 1)
- DENND1B (DENN domain containing 1B)
- STX7 (syntaxin 7)

GO term: regulation of T cell mediated immunity
Any process that modulates the frequency, rate, or extent of T cell mediated immunity.
Identifier: GO:0002709
Synonyms: regulation of T lymphocyte mediated immunity; regulation of T-cell mediated immunity; regulation of T-lymphocyte mediated immunity
Parent terms: is a regulation of lymphocyte mediated immunity; is a regulation of adaptive immune response based on somatic recombination of immune receptors built from immunoglobulin superfamily domains
Regulates: regulates T cell mediated immunity
Child terms with annotated genes: regulation of type IV hypersensitivity (2); regulation of T cell mediated cytotoxicity (43); regulation of T cell antigen processing and presentation (1); negative regulation of T cell mediated immunity (30); positive regulation of T cell mediated immunity (67); regulation of T cell cytokine production (41); regulation of T cell mediated immune response to tumor cell (20); regulation of peripheral T cell tolerance induction (2)
